GO term: small RNA 2'-O-ribose methyltransferase activity
Species: Mus musculus
Database: Gene Ontology annotations
Description: Catalysis of the transfer of a methyl group from S-adenosyl-L-methionine to the oxygen atom of a nucleoside residue in a small RNA molecule. Reaction: S-adenosyl-L-methionine + small RNA = S-adenosyl-L-homocysteine + small RNA containing a 3'-terminal 2'-O-methylnucleotide.
Identifier: GO:0090486
Synonyms: small RNA 2'-O-methyltransferase; small RNA 2'-O-methyltransferase activity
Parent terms: is a RNA 2'-O-methyltransferase activity
Child terms with annotated genes: U6 snRNA 2'-O-ribose methyltransferase activity (1)
Aspect: molecular function
Evidence codes: EXP inferred from experiment; IEA electronic annotation; ISO sequence orthology; ISS sequence or structural similarity

Genes annotated directly (2):
- Bcdin3d (BCDIN3 domain containing): enables, ISS; IEA; ISO
- Henmt1 (HEN1 methyltransferase homolog 1 (Arabidopsis)): enables, EXP PMID:17652135; EXP PMID:18029764; IEA; ISO

Further genes annotated to more specific terms (1):
Fbl
